Atypical Timothy syndrome
Homo sapiens, Orphanet rare diseases and associated genes

Identifier: ORPHA:595109
Parent terms: is a Timothy syndrome

Associated genes (1):
- CACNA1C (calcium voltage-gated channel subunit alpha1 C): disease-causing germline mutation(s), PMID:34079780
